colon cancer
Homo sapiens, Harmonizome dataset GWASdb SNP-Disease Associations

A colorectal cancer that is located_in the colon. (Human Disease Ontology, DOID_219)

Link: http://jjwanglab.org/gwasdb/gwasdb2/gwasdb2/go_trait/DOID:219
Set type: disease
Association: gene-disease associations by manual GWAS curation
Measurement: genetic association by data aggregation from genome-wide association and other genetic association studies

Genes (178):
CACNA2D3, CALCR, MALRD1, SLC51A, CLPB, ZFAND4, CNTNAP2, SMAD6, CPS1, KLHL32, PTPRJ, TRAPPC9, APP, FRMD5, SUPT3H, EGFR, SPMIP2, AIG1, ARFGEF1, SHLD1, GALNT1, MAP2, RYR2, MAGI1, MDGA2,
PXDNL, CHD9, ADAMTSL3, ERBB4, PCDH9, NRXN3, CYP2C8, ELMO1, TPK1, ZNF385D, BMPR1B, ANKFN1, CHST11, USP45, PAX2, SLX9, DEUP1, FGF12, LPA, CADM1, NRG3, GRIN2B, RPS6KA2, ALPK3, KCNJ3,
LHPP, SDHAF3, PTPRD, AOX2P, FRMD4A, LINC00540, DCLK1, ARMC8, MEMO1, SOX5, COL13A1, TFEC, ESRRG, LDB2, C6orf89, NGEF, FBLN1, SEZ6L, ASS1, EIF3E, SRD5A3, TBC1D22A, PRR16, GBA3, DOP1A,
MACROD1, MLPH, LIMCH1, KIAA1217, KIF13B, UMODL1, GARIN1B, AKNAD1, HS3ST4, ABCC11, CADM2, LOC339862, PCDH15, SCHIP1, SORCS1, SERPINB11, WHRN, UBE2W, ELOVL6, SBF2, TMEM132D, ASPA, GLIS3, IQCJ, MAD1L1,
LUZP2, LOC728755, ASTN2, KCNB1, LAMA2, ATP6V1E1, NTM, SAMD3, CFAP61, FRMD6, SGK1, FAM111B, LINC00578, KIF16B, SNCA, RELN, ITGB2, SLC9A9, TMEM165, MACROD2, SRGAP1, TRMT9B, GALNTL6, NKAIN3, ANKS1B,
CLOCK, LINC01621, LYN, SCUBE1, CNTN5, ARHGAP15, TOX, SEMA3E, CCDC174, PARD3B, PELP1, ENTREP2, ERC2, SPTBN1, LRP5L, KMO, CSPP1, SGCD, FGF6, CTIF, CD38, SLIT1, MAN2B2, CFAP299, SLC8A1,
PADI3, NUP160, CLIC5, SNAP25, PDZRN3, MICOS10-NBL1, ABCC5, OSBPL1A, DAB1, SCN3A, NXPH1, DCAF4, ATXN1, IRAK3, THADA, FAM163A, PDCL2, CHD2, APAF1, IKBIP, ABCA8, ZFYVE1, SLC2A5, TCF3, CPM,
CACHD1, NBEA, RBFOX3
